AMBN (Homo sapiens): relations recorded in curated interaction databases

AMBN interacts with BAG6 (IntAct) [PMID 32814053]; COL26A1 (IntAct) [PMID 32814053]; DNAJB6 (IntAct) [PMID 32814053]; F11R (IntAct) [PMID 32814053]; FAM20A (IntAct) [PMID 25789606]; FAM20C (IntAct) [PMID 25789606]; ICAM5 (IntAct) [PMID 32814053]; KLF11 (IntAct) [PMID 32814053]; LRP2 (IntAct/BioGRID) [PMID 28514442, 33961781]; NUP58 (IntAct) [PMID 32814053]; TRIM28 (BioGRID) [PMID 31753913]; UBAC1 (IntAct/BioGRID) [PMID 28514442]; UBQLN2 (IntAct/BioGRID) [PMID 32296183].